Organism: Mus musculus
Source: Mouse Genome Informatics, Mammalian Phenotype annotations of single-gene genotypes

Genes whose perturbation gives this phenotype (6):
- Chd7 (chromodomain helicase DNA binding protein 7): Chd7<Gt(XK403)Byg>/Chd7<+> PMID:29168327
- Fkrp (fukutin related protein): Fkrp<tm1Scbr>/? PMID:26306834
- Ahi1 (Abelson helper integration site 1): Ahi1<tm1Jgg>/Ahi1<tm1Jgg> PMID:21623382
- Zic3 (zinc finger protein of the cerebellum 3): Zic3<Bn>/0 PMID:15450095
- Clp1 (CLP1, cleavage and polyadenylation factor I subunit): Clp1<em1Slac>/Clp1<em2Slac> PMID:34548404
- Pomgnt1 (protein O-linked mannose beta 1,2-N-acetylglucosaminyltransferase): Pomgnt1<tm1.1Cfg>/Pomgnt1<tm1.1Cfg> PMID:26306834

Further genes annotated to more specific terms (3):
En2, Rogdi, Zfp423

Phenotype: abnormal cerebellar hemisphere morphology
any structural anomaly of the paired regions of the cerebellum that lie outside and lateral to the central vermis
Identifier: MP:0009959
Parent terms: is a abnormal cerebellar cortex morphology
Child terms with annotated genes: abnormal cerebellum hemisphere lobule morphology (3); abnormal cerebellum lateral hemisphere morphology (1)
